Phenotype: primary vitreous hyperplasia
Species: Mus musculus
Database: Mouse Genome Informatics, Mammalian Phenotype annotations of single-gene genotypes
Description: increase in the number of normal cells in normal arrangement in the primary vitreous, typically resulting in increased size
Identifier: MP:0009621
Synonyms: hyperplastic primary vitreous
Parent terms: is a abnormal primary vitreous morphology

Genes whose perturbation gives this phenotype (2):
- Cdkn2a (cyclin dependent kinase inhibitor 2A): Cdkn2a<tm1Cjs>/Cdkn2a<tm1Cjs> PMID:16037818; Cdkn2a<tm1Sxs>/Cdkn2a<tm1Sxs> PMID:19465598
- Tgfb2 (transforming growth factor, beta 2): Tgfb2<tm1Doe>/Tgfb2<tm1Doe> PMID:19465598
